microRNA: mmu-miR-450b-5p
Species: Mus musculus
Database: DIANA-TarBase v9

Targets supported by HITS-CLIP (355):
A130010J15Rik, Abcc1, Abl2, AC115631.1, Acsl1, Adnp, Adrb2, Aebp2, Aff1, Agpat3, Agps, Ahcyl2, Akap9, Aldh1b1, Ankhd1, Anpep, Antxr2, Ap3s2, Apbb2, Appl2, Arfgef1, Arhgap12, Arhgap45, Arrb1, Ascc3,
Asxl2, Ate1, Atg2a, Atg5, Atp1a2, Atp8b4, Atxn7, Aven, B4galt6, Bckdhb, Bcl6, Bdp1, Bin2, Bltp3b, Bptf, Btaf1, Btg1, C2cd3, Ca13, Cacna1d, Camsap2, Castor2, Cav2, Ccdc141, Ccdc25,
Ccdc88a, Ccn2, Ccnd2, Cd36, Cdh13, Cdk12, Celf1, Celf2, Cenpx, Cep170, Chd1, Clcn3, Clk4, Cog5, Coq8a, Cpeb4, Crebrf, Csf1r, Ctc1, Cux1, Cwf19l2, Ddx3y, Dgkd, Dhrs3, Diaph2,
Dmxl1, Dnmbp, Dock2, Dsn1, Dst, Dusp18, Dusp3, Dync2h1, Ednra, Eif4g3, Ell2, Emsy, Epas1, Epb41, Epb41l1, Epb41l5, Exoc5, Fam149b, Fam43a, Fan1, Fbxw7, Fchsd2, Fem1a, Fem1b, Fgd6,
Fhod1, Fnip1, Foxo3, Fsd1l, G2e3, Gapvd1, Gas7, Git2, Gm20683, Gm20716, Gm21988, Gm49368, Golgb1, Gpatch8, Gtf2h1, Gtf3c2, Heg1, Hibch, Hif1an, Hipk1, Hipk3, Hltf, Iars2, Igf1, Iigp1,
Ikbkg, Il15ra, Ino80d, Ints1, Ints6, Ints8, Irf2bpl, Itga6, Jmjd1c, Kcnd2, Kif13b, Kif20b, Klf10, Klf4, Klf9, Klhdc10, Kmt2a, Kmt2d, Kmt2e, Kpna3, Ldlrap1, Lifr, Limch1, Lmbrd2, Lrp10,
Lrpap1, Lrrc58, Lrrc8d, Lrrcc1, Ltn1, Luc7l3, Ly86, Lyst, Macf1, Mafg, Man1a2, Map4k3, Meak7, Mef2a, Mef2c, Memo1, Metrnl, Mettl25b, Mfap3, Mfhas1, Mgat5, Mis12, Mitf, Mob1b, Morc2a,
Morc3, Mrc1, Mrpl4, Mrtfb, Msl2, Mtmr1, Myh7, Mylk4, Myom1, Naa30, Naa60, Nab1, Ncbp2as2, Ncoa1, Ncoa3, Nek6, Nfkbid, Nfxl1, Nipsnap3b, Nln, Nmd3, Noa1, Nsmce3, Nsmce4a, Nup155,
Nup214, Obscn, Oma1, Oxr1, P4ha2, Paip2b, Pan3, Pcgf3, Pde1c, Pdlim1, Pdp2, Pds5a, Peak1, Pfas, Pgap4, Phf20, Phip, Pik3r1, Pip4p1, Plagl2, Plau, Plcb4, Plin5, Pogz, Polr1e,
Polr3k, Pou2f1, Ppm1h, Ppp1r3a, Prdm4, Prkcb, Prrc2c, Prune1, Prxl2c, Ptbp3, Pten, Ptpn3, Pura, Pxmp2, Qki, Ranbp9, Rap2a, Rapgef2, Raph1, Rassf5, Rb1, Rc3h1, Rel, Rev1, Rfx7,
Rhbdf2, Rhot2, Rmnd5a, Rnasek, Rnf121, Sec16a, Sema4b, Sesn1, Sestd1, Setd2, Sgk1, Siglec1, Sik2, Slc12a6, Slc38a1, Slc6a8, Smarcad1, Smg1, Smg9, Snapc4, Snx33, Spacdr, Spg11, Spred1, Spry2,
Spsb3, Ssh2, Stat1, Stim2, Stk10, Stk4, Stx17, Stx3, Suclg1, Suco, Susd6, Syncrip, Syne1, Synpo2l, Tacc1, Tacc2, Taok1, Taok3, Tasl, Tbl1xr1, Tec, Terf2, Tesk1, Thoc7, Tial1,
Tle5, Tmbim1, Tmtc1, Tns1, Tor4a, Tpgs2, Trappc9, Trio, Trip11, Trip4, Trps1, Ttn, Tubgcp5, Txlnb, Ubox5, Ubr3, Upf2, Usf3, Usp25, Usp33, Usp34, Usp37, Vcpip1, Vps13a, Vps13d,
Vps50, Wdfy3, Wdr37, Wdr91, Xpo4, Xpo6, Xylt2, Yy1, Zbtb20, Zbtb34, Zc3h4, Zdhhc14, Zeb2, Zfp142, Zfp148, Zfp24, Zfp367, Zfp512b, Zfp516, Zfp644, Zfp652, Zfp703, Zfp710, Zfp800, Zfyve9,
Zmiz2, Zmym2, Znfx1, Zranb3, Zzz3

Targets supported by HITS-CLIP, sRNA-Seq (168):
Acaa2 Actr2 Adam10 Adss2 Ahnak Ano10 Ap1b1 Ap1s1 Ap3b1 Aplp2 App Atp1b3 Atp5f1b Atp6v1b2 Bop1 Calm1 Calm2 Canx Capzb Cbx6 Ccz1 Cdc50a Chac1 Chmp4b Cltc
Copb1 Cops7a Csde1 Csk Ctnnb1 Ctps1 Ctsd Cyc1 Dab2 Dcakd Ddx5 Ddx6 Dhx9 Dnajc13 Dync1h1 Eif2ak2 Eif3d Eif3m Emc2 Eprs1 Erbin Ets2 Fam13b Fbxo11 Flnc
Fndc3b Frmd4a Fstl1 G3bp2 Glud1 Gpt2 Grn Hells Hspa5 Hspa9 Iars1 Ice1 Idh1 Ift43 Igf2r Il6st Ipo5 Iqgap1 Itga5 Jak1 Kdm5c Kif1c Kif5b Lamp2 Lars1
Ldha Litaf Lrig1 Lrp1 Mak16 Manf Map4 Mast2 Mat2a Mbnl1 Mcl1 Mdh1 Mdm2 Mgrn1 Mlec Msn Mtch1 Mtmr3 Myc Myh9 Naca Nfatc3 Nfkbia Nipbl Nptn
Nrp1 Ogdh Pa2g4 Pabpc1 Papola Pcbp2 Pcmt1 Phc2 Pitrm1 Pmp22 Ppp2ca Ptges3 Ptpn11 Pttg1ip Rab10 Ranbp2 Rap1b Rbm39 Rhoa Rnf213 Rnf4 Rrm1 Rsrp1 Rtn3 Sgpl1
Shc1 Slc38a2 Slc39a6 Slit3 Smarca4 Smc4 Snd1 Snx5 Socs5 Son Specc1 Sptan1 Srp72 Srrm2 Ssb Stat6 Tcp1 Timp3 Tln1 Tm9sf3 Tnks2 Top1 Trap1 Trpm7 Txn1
Ube2r2 Ube4b Ubr5 Ubxn4 Ugcg Upf1 Vdac2 Vwa5a Wasf2 Wbp2 Wdr1 Wdr33 Wdr82 Wnk1 Xtbd1 Ywhae Zc3hav1 Zeb1
